Organism: Homo sapiens
Source: Harmonizome dataset HMDB Metabolites of Enzymes
Set type: metabolite
Association: protein-metabolite associations by manual literature curation
Measurement: association by literature curation

Genes (34):
PLB1 CETP LIPG CPT1B LIPE CPT1A PNLIP MTTP SLC27A1 APOB PNPLA4 LPL MOGAT1 APOA4 LIPF APOA5 LIPA DGAT2 CD36 CEL CES1 MGLL LIPC CPT2 MOGAT3
APOE P4HB APOA1 PNLIPRP2 PNPLA3 PNLIPRP1 APOC3 DGAT1 MOGAT2

Set: TG(22:1(13Z)/18:4(6Z,9Z,12Z,15Z)/20:2n6)
Link: http://www.hmdb.ca/metabolites/HMDB51820
